# telencephalon development

Organism: Danio rerio
Source: Gene Ontology annotations
Aspect: biological process
Evidence codes: IMP mutant phenotype

The process whose specific outcome is the progression of the telencephalon over time, from its formation to the mature structure. The telencephalon is the paired anteriolateral division of the prosencephalon plus the lamina terminalis from which the olfactory lobes, cerebral cortex, and subcortical nuclei are derived.

Genes annotated directly (7):
- arxa (aristaless related homeobox a): acts upstream of or within, IMP PMID:26337422
- dmrta2 (DMRT like family A2): acts upstream of or within, IMP PMID:22023386
- exoc7 (exocyst complex component 7): involved in, IMP PMID:32103185
- lhx2b (LIM homeobox 2b): acts upstream of or within, IMP PMID:16614871
- smo (smoothened, frizzled class receptor): acts upstream of or within, IMP PMID:11239427
- tdgf1 (teratocarcinoma-derived growth factor 1): acts upstream of or within, IMP PMID:11239427
- zdhhc16a (zDHHC palmitoyltransferase 16a): involved in, IMP PMID:26663717

Further genes annotated to more specific terms (17):
agtpbp1 anos1a arl13b btbd3a btbd3b dcc dpysl2b fgf16 fxr1 klc1a msi2b neurog1 pals1a paqr5b ptprsa sall1a sall3b

Identifier: GO:0021537
Synonyms: cerebrum development
Parent terms: is a animal gross anatomical part developmental process; part of forebrain development
Child terms with annotated genes: pallium development (4); subpallium development (1); anterior commissure morphogenesis (3); olfactory lobe development (8); telencephalon cell migration (1)
